Organism: Caenorhabditis elegans
Source: WormBase development annotations

Genes expressed at this stage: WBPaper00040986 (79):
- egl-27 (Egg-laying defective protein 27;GATA-type domain-containing protein)
- saeg-2 (Suppressor of activated egl-4 protein 2)
- eef-1A.1 (Elongation factor 1-alpha)
- nhr-67 (Nuclear hormone receptor family member nhr-67)
- myrf-2 (Myelin regulatory factor homolog 2, N-terminal)
- dhhc-10 (Palmitoyltransferase)
- pal-1 (Homeobox protein pal-1)
- pgp-3 (Multidrug resistance protein pgp-3)
- ceh-16 (Homeobox protein engrailed-like ceh-16)
- elt-1 (GATA-type domain-containing protein;Transcription factor elt-1)
- hlh-3 (Helix-loop-helix protein 3)
- hlh-16 (BHLH domain-containing protein)
- R144.3 (C2H2-type domain-containing protein)
- eor-1 (C2H2-type domain-containing protein;Zinc finger protein)
- mep-1 (MOG interacting and ectopic P-granules protein 1)
- pros-1 (Homeobox protein prospero homolog 1)
- moe-3 (CCCH-type zinc finger protein moe-3)
- unc-130 (Forkhead box protein unc-130)
- tps-2 (Alpha,alpha-trehalose-phosphate synthase;Trehalose-6-phosphate phosphatase C-terminal domain-containing protein)
- pha-4 (Defective pharyngeal development protein 4)
- nhr-49 (NR LBD domain-containing protein;Nuclear hormone receptor family member nhr-49)
- ceh-32 (Homeobox protein ceh-32)
- C25D7.10 (TPT domain-containing protein)
- nhr-25 (Nuclear hormone receptor family member nhr-25)
- cnd-1 (Neurogenic differentiation factor 1)
- sup-37 (C2H2-type domain-containing protein)
- tbx-9 (T-box transcription factor tbx-9)
- ceh-43 (Homeobox domain-containing protein;Homeobox protein ceh-43)
- lin-26 (Transcription factor lin-26)
- sdz-28 (BTB domain-containing protein)
- nfyb-1 (Nuclear transcription factor Y subunit nfyb-1)
- tbx-8 (T-box transcription factor tbx-8)
- mnm-2 (Zinc finger protein mnm-2)
- C50F7.5 (Basic proline-rich protein)
- gadr-1 (pseudo)
- tbx-11 (Putative T-box protein 11)
- cep-1 (Transcription factor cep-1)
- dpl-1 (Transcription factor dpl-1)
- fkh-4 (Forkhead box protein fkh-4)
- glp-1 (glp-1/Notch intracellular domain)
- alr-1 (Homeobox ARX homolog alr-1)
- tbx-35 (T-box transcription factor tbx-35)
- cdc-5L (Cell division cycle 5-like protein)
- nhr-23 (Nuclear hormone receptor family member nhr-23)
- ceh-6 (Homeobox protein ceh-6)
- ceh-21 (Homeobox protein ceh-21)
- ges-1 (Gut esterase 1)
- ceh-36 (Homeobox protein ceh-36)
- rbm-26 (C3H1-type domain-containing protein;RRM domain-containing protein)
- madf-10 (MADF domain-containing protein)
- dpy-31 (Zinc metalloproteinase dpy-31)
- lin-11 (Protein lin-11)
- tlp-1 (Zinc finger protein tlp-1)
- swsn-7 (ARID domain-containing protein;SWI/SNF chromatin remodeling complex subunit swsn-7)
- nhr-2 (Nuclear hormone receptor family member nhr-2)
- F16B12.6 (DUF7747 domain-containing protein)
- elt-6 (Transcription factor elt-6)
- lin-32 (Protein lin-32)
- egl-5 (Homeobox protein egl-5)
- B0310.2 (C2H2-type domain-containing protein;Putative zinc finger protein B0310.2)
- ceh-41 (Homeobox domain-containing protein)
- pbrm-1 (Bromo domain-containing protein;HMG box domain-containing protein)
- vab-7 (Homeobox protein vab-7)
- mir-57 (ncRNA)
- rad-54.L2 (Helicase ARIP4;Helicase ATP-binding domain-containing protein)
- T22C8.3 (C2H2-type domain-containing protein)
- sma-9 (Transcription factor sma-9)
- dsl-1 (Delta-like protein dsl-1)
- mab-5 (Homeobox protein mab-5)
- nhr-171 (Nuclear receptor domain-containing protein)
- lin-39 (Homeobox protein lin-39)
- attf-4 (AT hook-containing protein attf-4)
- nhr-68 (NR LBD domain-containing protein;Nuclear hormone receptor family member nhr-68)
- lsy-27 (Zinc finger protein lsy-27)
- zip-8 (bZIP transcription factor 8)
- nhr-69 (Nuclear hormone receptor family member nhr-69)
- die-1 (C2H2-type domain-containing protein)
- ama-1 (DNA-directed RNA polymerase II subunit RPB1)
- F21D5.9 (C2H2-type domain-containing protein)

Life stage: 281 min post first-cleavage Ce
The time period encompassing the 281st minute post first cleavage at 20 Centigrade with respect to Sulston's lineage tree.
Identifier: WBls:0000392
Parent terms: is a occurrent; is a C. elegans life stage occurring during gastrulation; part of gastrulating embryo Ce
